microRNA set: sulfiredoxin activity (GO:0032542)
Species: Homo sapiens
Database: miEAA, GO Annotations indirect mature

microRNAs (117):
- hsa-let-7a-5p
- hsa-miR-1-3p
- hsa-miR-106a-3p
- hsa-miR-106b-5p
- hsa-miR-1184
- hsa-miR-1205
- hsa-miR-1207-5p
- hsa-miR-1257
- hsa-miR-1262
- hsa-miR-1271-5p
- hsa-miR-1299
- hsa-miR-1301-3p
- hsa-miR-130a-5p
- hsa-miR-1321
- hsa-miR-133a-3p
- hsa-miR-145-5p
- hsa-miR-149-3p
- hsa-miR-150-3p
- hsa-miR-17-3p
- hsa-miR-17-5p
- hsa-miR-182-5p
- hsa-miR-1825
- hsa-miR-1909-3p
- hsa-miR-193b-3p
- hsa-miR-199a-5p
- hsa-miR-199b-5p
- hsa-miR-200a-5p
- hsa-miR-200b-5p
- hsa-miR-203b-3p
- hsa-miR-20a-5p
- hsa-miR-20b-5p
- hsa-miR-23a-3p
- hsa-miR-23b-3p
- hsa-miR-23c
- hsa-miR-31-5p
- hsa-miR-3158-5p
- hsa-miR-3173-3p
- hsa-miR-3202
- hsa-miR-335-5p
- hsa-miR-34a-5p
- hsa-miR-34c-5p
- hsa-miR-3688-5p
- hsa-miR-3912-5p
- hsa-miR-3915
- hsa-miR-3928-3p
- hsa-miR-3974
- hsa-miR-425-3p
- hsa-miR-4257
- hsa-miR-4265
- hsa-miR-4266
- hsa-miR-4271
- hsa-miR-4281
- hsa-miR-4296
- hsa-miR-4322
- hsa-miR-4455
- hsa-miR-4464
- hsa-miR-4474-3p
- hsa-miR-4476
- hsa-miR-449a
- hsa-miR-449b-5p
- hsa-miR-4533
- hsa-miR-4660
- hsa-miR-4695-5p
- hsa-miR-4701-3p
- hsa-miR-4725-3p
- hsa-miR-4725-5p
- hsa-miR-4728-5p
- hsa-miR-4732-3p
- hsa-miR-4739
- hsa-miR-4747-5p
- hsa-miR-4748
- hsa-miR-4756-5p
- hsa-miR-4763-3p
- hsa-miR-4779
- hsa-miR-4790-3p
- hsa-miR-484
- hsa-miR-499a-3p
- hsa-miR-499b-3p
- hsa-miR-5047
- hsa-miR-505-3p
- hsa-miR-5093
- hsa-miR-5195-3p
- hsa-miR-5196-5p
- hsa-miR-5197-5p
- hsa-miR-519d-3p
- hsa-miR-548au-3p
- hsa-miR-5579-5p
- hsa-miR-5697
- hsa-miR-600
- hsa-miR-6124
- hsa-miR-6128
- hsa-miR-622
- hsa-miR-644a
- hsa-miR-6510-5p
- hsa-miR-6721-5p
- hsa-miR-6722-3p
- hsa-miR-6736-5p
- hsa-miR-6771-5p
- hsa-miR-6780b-5p
- hsa-miR-6783-5p
- hsa-miR-6785-5p
- hsa-miR-6804-5p
- hsa-miR-6809-5p
- hsa-miR-6814-5p
- hsa-miR-6815-3p
- hsa-miR-6847-5p
- hsa-miR-6849-3p
- hsa-miR-6876-5p
- hsa-miR-6883-5p
- hsa-miR-6891-5p
- hsa-miR-7153-3p
- hsa-miR-766-5p
- hsa-miR-7973
- hsa-miR-875-3p
- hsa-miR-891a-3p
- hsa-miR-93-5p
- hsa-miR-96-5p
